pharyngeal arch 5 skeleton
Danio rerio, Alliance of Genome Resources curated wild-type expression

Anatomical cluster made up of skeletal and cartilaginous elements of the fifth pharyngeal arch, also called third gill or branchial arch.

Identifier: ZFA:0001232
Synonyms: branchial arch 3 skeleton; gill arch 3 skeleton; visceral arch 5 skeleton
Parent terms: is a anatomical entity; is a anatomical cluster; part of pharyngeal arch 3-7 skeleton; part of pharyngeal arch 5
Child terms with annotated genes: ceratobranchial 3 cartilage (6)
Aspect: zebrafish anatomy

Genes expressed here (7):
- hand2 (heart and neural crest derivatives expressed 2): (Pharyngula:Prim-25, RNA in situ) PMID:16344459
- dlx3b (distal-less homeobox 3b): (Pharyngula:Prim-25, RNA in situ) PMID:20431122
- dlx2a (distal-less homeobox 2a): (Pharyngula:Prim-25, RNA in situ) PMID:20431122; (Pharyngula:Prim-25, RNA in situ) PMID:15932752
- hdac4 (histone deacetylase 4): (Larval:Protruding-mouth, RNA in situ) PMID:30643696
- gcm2 (GCM transcription factor 2): (Hatching:Pec-fin, RNA in situ) PMID:15327784; (Hatching:Long-pec, RNA in situ) PMID:15327784; 2 more
- dlx5a (distal-less homeobox 5a): (Pharyngula:Prim-25, RNA in situ) PMID:20431122
- sox9a (SRY-box transcription factor 9a): (Larval:Protruding-mouth, RNA in situ) PMID:30643696

Further genes annotated to more specific terms (4):
gnav1, adarb1a, eif3ea, brpf1
